Organism: Escherichia coli K-12
Source: Gene Ontology annotations
Aspect: molecular function
Evidence codes: IDA direct assay; IEA electronic annotation

Genes annotated directly (3):
- hprS (sensor histidine kinase HprS): enables, IDA PMID:15522865; IEA
- kptA (RNA 2'-phosphotransferase): enables, IDA PMID:9915792; IEA
- npr (phosphorelay protein NPr): enables, IDA PMID:10473571; IDA PMID:7876255

Genes annotated directly: enables, IEA (46):
- eptA (phosphoethanolamine transferase EptA)
- phoQ (sensor histidine kinase PhoQ)
- ppsA (phosphoenolpyruvate synthetase)
- gsk (inosine/guanosine kinase)
- fryA (putative PTS multiphosphoryl transfer protein FryA)
- glrK (histidine kinase GlrK)
- yihV (6-deoxy-6-sulfofructose kinase)
- frlD (fructoselysine 6-kinase)
- torS (sensor histidine kinase TorS)
- rbsK (ribokinase)
- zraS (sensor histidine kinase ZraS)
- ptsA (putative PTS multiphosphoryl transfer protein PtsA)
- atoS (sensor histidine kinase AtoS)
- yhbX (putative hydrolase YhbX)
- hldE (fused heptose 7-phosphate kinase/heptose 1-phosphate adenyltransferase)
- rcsC (histidine kinase RcsC)
- dcuS (sensor histidine kinase DcuS)
- cdsA (CDP-diglyceride synthetase)
- phoR (sensor histidine kinase PhoR)
- yeiI (putative sugar kinase YeiI)
- barA (sensor histidine kinase BarA)
- qseC (sensor histidine kinase QseC)
- yegV (putative sugar kinase YegV)
- opgE (phosphoethanolamine transferase OpgE)
- eptC (phosphoethanolamine transferase EptC)
- dpiB (sensor histidine kinase DpiB)
- rstB (sensor histidine kinase RstB)
- ptsI (PTS enzyme I)
- cpxA (sensor histidine kinase CpxA)
- glnL (protein histidine kinase NtrB)
- arcB (sensor histidine kinase ArcB)
- eptB (phosphoethanolamine transferase EptB)
- kdpD (sensor histidine kinase KdpD)
- basS (sensor histidine kinase BasS)
- dhaM (dihydroxyacetone kinase subunit M)
- cusS (sensor histidine kinase CusS)
- baeS (sensor histidine kinase BaeS)
- envZ (sensor histidine kinase EnvZ)
- ynbB (putative CDP-diglyceride synthase)
- ptsP (phosphoenolpyruvate-protein phosphotransferase PtsP)
- psuK (putative pseudouridine kinase)
- dhaL (dihydroxyacetone kinase subunit L)
- evgS (sensor histidine kinase EvgS)
- ppsR (phosphoenolpyruvate synthetase regulatory protein)
- ydjH (L-glycero-L-galacto-octuluronate kinase)
- creC (sensory histidine kinase CreC)

Further genes annotated to more specific terms (241):
aceK, ackA, acpS, acpT, adk, agaB, agaD, agaV, AllK, alsK, anmK, araB, argB, arnC, aroK, aroL, ascF, bglF, btsS, cca, cdgI, chbA, chbB, chbC, CheA(L),
citG, citX, clsA, clsB, clsC, cmk, cmtA, cmtB, coaA, coaD, coaE, cobS, cobU, cpsB, crr, cysC, cysD, cysN, dapD, dgcC, dgcE, dgcF, dgcI, dgcJ, dgcM,
dgcN, dgcP, dgcQ, dgcT, dgcZ, dgkA, dgoK, dhaK, dinB, dnaE, dnaG, dnaN, dnaQ, dosC, entD, entF, etk, eutP, eutQ, fepE, fic, fliA, folK, fruA, fruB,
fruK, frvA, frvB, frwB, frwC, frwD, fryB, fryC, ftp, fucK, galF, galK, galT, galU, garK, gatA, gatB, glgC, glk, glmU, glnD, glnE, glpK, glvB, glvC,
glxK, gmk, gntK, hipA, hipH, holA, holB, holC, holD, holE, idnK, ispD, ispE, kdgK, kdsB, lpxK, lpxT, lsrK, lysC, lyxK, mak, malX, manX, manY, manZ,
metL, mngA, mobA, mocA, moeB, mog, mraY, mtlA, murP, nadD, nadK, nadR, nagE, nagK, nanK, narQ, narX, ndk, opgB, pcnB, pdeI, pdxK, pdxY, pfkA, pfkB,
pgk, pgsA, phnG, phnH, phnI, phnL, phnN, pnp, polA, polB, ppk, prkB, proB, prs, pssA, ptsG, ptsH, ptsN, purT, pykA, pykF, pyrH, pyrS, rcsD, relA,
rfbA, rffH, rhaB, ribF, rph, rpoA, rpoB, rpoC, rpoD, rpoS, rpoZ, selD, selO, sgcA, sgcB, spoT, srkA, srlB, srlE, tdcD, tdk, thiD, thiF, thiI, thiK,
thiL, thiM, thrA, thrB, tmk, treB, tsaC, tsaE, ubiB, udk, uhpB, ulaA, ulaB, ulaC, umuC, umuD, uspG, waaP, waaY, wcaJ, wecA, wzc, wzzB, wzzE, xylB,
yadI, yahI, ybhA, ybhK, yciO, ydcK, yeaG, yegS, ygcE, yghR, yghT, yieE, ynbA, yniA, ynjF, yqeA

GO term: transferase activity, transferring phosphorus-containing groups
Catalysis of the transfer of a phosphorus-containing group from one compound (donor) to another (acceptor).
Identifier: GO:0016772
Parent terms: is a transferase activity
Child terms with annotated genes: kinase activity (136); phosphotransferase activity, alcohol group as acceptor (147); phosphotransferase activity, carboxyl group as acceptor (17); phosphotransferase activity, nitrogenous group as acceptor (35); phosphotransferase activity, phosphate group as acceptor (19); diphosphotransferase activity (5); nucleotidyltransferase activity (76); phosphotransferase activity, for other substituted phosphate groups (23); phosphotransferase activity, paired acceptors (2)
